# rno-let-7c-1-3p

Organism: Rattus norvegicus
Source: miRDB v6.0
Method: targets predicted by MirTarget, scored from 50 to 100; a score above 80 is most likely real

Predicted targets, score 80 to 90 (104):
- Ak5 (adenylate kinase 5)
- Ahctf1 (AT hook containing transcription factor 1)
- St7 (suppression of tumorigenicity 7)
- Fam98a (family with sequence similarity 98, member A)
- Jmjd1c (jumonji domain containing 1C)
- Gclc (glutamate-cysteine ligase, catalytic subunit)
- Gphn (gephyrin)
- Rarb (retinoic acid receptor, beta)
- Kmt5b (lysine methyltransferase 5B)
- R3hdm1 (R3H domain containing 1)
- Gria3 (glutamate ionotropic receptor AMPA type subunit 3)
- Brix1 (biogenesis of ribosomes BRX1)
- Smc6 (structural maintenance of chromosomes 6)
- Dnaja2 (DnaJ heat shock protein family (Hsp40) member A2)
- Ulk1 (unc-51 like autophagy activating kinase 1)
- Tbc1d22b (TBC1 domain family, member 22B)
- Gabpb1l (GA binding protein transcription factor, beta subunit 1-like)
- B4galt4 (beta-1,4-galactosyltransferase 4)
- Actr6 (actin related protein 6)
- Gli2 (GLI family zinc finger 2)
- Khdrbs1 (KH RNA binding domain containing, signal transduction associated 1)
- Cep162 (centrosomal protein 162)
- Ppp2r1b (protein phosphatase 2 scaffold subunit A beta)
- Smpx (small muscle protein, X-linked)
- Cldn23 (claudin 23)
- Lrrc4 (leucine rich repeat containing 4)
- Scamp5 (secretory carrier membrane protein 5)
- Ppp3r1 (protein phosphatase 3, regulatory subunit B, alpha)
- Elavl1 (ELAV like RNA binding protein 1)
- Sertad4 (SERTA domain containing 4)
- Cul3 (cullin 3)
- Ttpa (alpha tocopherol transfer protein)
- Klf4 (KLF transcription factor 4)
- Zic5 (Zic family zinc finger 5)
- Sp1 (Sp1 transcription factor)
- Fam43a (family with sequence similarity 43, member A)
- Slc33a1 (solute carrier family 33 member 1)
- Mcm3 (minichromosome maintenance complex component 3)
- Rev3l (REV3 like, DNA directed polymerase zeta catalytic subunit)
- Pus7 (pseudouridine synthase 7)
- Homer1 (homer scaffold protein 1)
- Col13a1 (collagen type XIII alpha 1 chain)
- Slc6a6 (solute carrier family 6 member 6)
- Clxn (calaxin)
- Dkk1 (dickkopf WNT signaling pathway inhibitor 1)
- Hivep2 (HIVEP zinc finger 2)
- Cltrn (collectrin, amino acid transport regulator)
- Tacc1 (transforming, acidic coiled-coil containing protein 1)
- Septin7 (septin 7)
- Krit1 (KRIT1, ankyrin repeat containing)
- Ccdc80 (coiled-coil domain containing 80)
- Kat6a (lysine acetyltransferase 6A)
- Rasl11b (RAS-like family 11 member B)
- Cul2 (cullin 2)
- Serpinh1 (serpin family H member 1)
- Fbxl22 (F-box and leucine-rich repeat protein 22)
- Npl (N-acetylneuraminate pyruvate lyase)
- Atp6v1b2 (ATPase H+ transporting V1 subunit B2)
- Dnajc8 (DnaJ heat shock protein family (Hsp40) member C8)
- Plpp6 (phospholipid phosphatase 6)
- Tbx18 (T-box transcription factor 18)
- Rrp15 (ribosomal RNA processing 15 homolog)
- Zic2 (Zic family zinc finger 2)
- Morf4l1 (mortality factor 4 like 1)
- Zdhhc23 (zDHHC palmitoyltransferase 23)
- Crebrf (CREB3 regulatory factor)
- Ipo7 (importin 7)
- Gls (glutaminase)
- Pdia5 (protein disulfide isomerase family A, member 5)
- Cdkn1c (cyclin-dependent kinase inhibitor 1C)
- Strbp (spermatid perinuclear RNA binding protein)
- Mospd2 (motile sperm domain containing 2)
- Golga7 (golgin A7)
- En2 (engrailed homeobox 2)
- Plcb4 (phospholipase C, beta 4)
- Mllt10 (MLLT10, histone lysine methyltransferase DOT1L cofactor)
- Stk39 (serine threonine kinase 39)
- Pofut2 (protein O-fucosyltransferase 2)
- Tdo2 (tryptophan 2,3-dioxygenase)
- Evi2a (ecotropic viral integration site 2A)
- Klhl8 (kelch-like family member 8)
- Adam19 (ADAM metallopeptidase domain 19)
- Sat1 (spermidine/spermine N1-acetyl transferase 1)
- Sec24d (SEC24 homolog D, COPII component)
- Ubqln2 (ubiquilin 2)
- Bcl6 (BCL6, transcription repressor)
- Slc9d1 (solute carrier family 9 member D1)
- Slit2 (slit guidance ligand 2)
- Mbnl2 (muscleblind-like splicing regulator 2)
- Klhl5 (kelch-like family member 5)
- Alx1 (ALX homeobox 1)
- Hmgn1 (high mobility group nucleosome binding domain 1)
- Gabra5 (gamma-aminobutyric acid type A receptor subunit alpha 5)
- Tnfrsf11b (TNF receptor superfamily member 11B)
- Cdk17 (cyclin-dependent kinase 17)
- Cyrib (CYFIP related Rac1 interactor B)
- Hivep1 (HIVEP zinc finger 1)
- Rimbp2 (RIMS binding protein 2)
- Mt2 (metallothionein 2)
- Rab10 (RAB10, member RAS oncogene family)
- Grb10 (growth factor receptor bound protein 10)
- Tspan3 (tetraspanin 3)
- Trrap (transformation/transcription domain-associated protein)
- Tmigd1 (transmembrane and immunoglobulin domain containing 1)

Predicted targets, score 90 to 100 (81):
- Slc30a7 (solute carrier family 30 member 7)
- Tcerg1l (transcription elongation regulator 1-like)
- Tlk1 (tousled-like kinase 1)
- Dscaml1 (DS cell adhesion molecule-like 1)
- Pias3 (protein inhibitor of activated STAT, 3)
- Rbbp5 (RB binding protein 5, histone lysine methyltransferase complex subunit)
- Pls3 (plastin 3)
- Adcy6 (adenylate cyclase 6)
- Cdc42se2 (CDC42 small effector 2)
- Sumo2 (small ubiquitin-like modifier 2)
- Tsc22d1 (TSC22 domain family, member 1)
- Rai1 (retinoic acid induced 1)
- Ppp1r8 (protein phosphatase 1, regulatory subunit 8)
- Mtrex (Mtr4 exosome RNA helicase)
- Ppp1r10 (protein phosphatase 1, regulatory subunit 10)
- Scaf8 (SR-related CTD-associated factor 8)
- Nap1l4 (nucleosome assembly protein 1-like 4)
- Csmd1 (CUB and Sushi multiple domains 1)
- Grhl2 (grainyhead-like transcription factor 2)
- Septin2 (septin 2)
- Sinhcaf (SIN3-HDAC complex associated factor)
- Sorbs2 (sorbin and SH3 domain containing 2)
- Pdia3 (protein disulfide isomerase family A, member 3)
- Colec12 (collectin sub-family member 12)
- Kcnc2 (potassium voltage-gated channel subfamily C member 2)
- Rab40b (Rab40b, member RAS oncogene family)
- Ube2g1 (ubiquitin-conjugating enzyme E2G 1)
- M6pr (mannose-6-phosphate receptor, cation dependent)
- Prkx (protein kinase cAMP-dependent X-linked catalytic subunit)
- Lzts2 (leucine zipper tumor suppressor 2)
- Rapgef2 (Rap guanine nucleotide exchange factor 2)
- Eif4b (eukaryotic translation initiation factor 4B)
- Socs4 (suppressor of cytokine signaling 4)
- Atp5mk (ATP synthase membrane subunit K)
- Dhx38 (DEAH-box helicase 38)
- Syt4 (synaptotagmin 4)
- Sox2 (SRY-box transcription factor 2)
- Tcf7l2 (transcription factor 7 like 2)
- Runx2 (RUNX family transcription factor 2)
- Ints10 (integrator complex subunit 10)
- Sec11a (SEC11 homolog A, signal peptidase complex subunit)
- Cited2 (Cbp/p300 interacting transactivator with ED-rich tail 2)
- Arfgef1 (ARF guanine nucleotide exchange factor 1)
- Klhl14 (kelch-like family member 14)
- Pum1 (pumilio RNA-binding family member 1)
- Add3 (adducin 3)
- Stag1 (STAG1 cohesin complex component)
- Nr4a3 (nuclear receptor subfamily 4, group A, member 3)
- Faxc (failed axon connections homolog, metaxin like GST domain containing)
- Eif4enif1 (eukaryotic translation initiation factor 4E nuclear import factor 1)
- Hectd2 (HECT domain E3 ubiquitin protein ligase 2)
- Nfkbia (NFKB inhibitor alpha)
- Sox9 (SRY-box transcription factor 9)
- Rsl24d1 (ribosomal L24 domain containing 1)
- Kmt2e (lysine methyltransferase 2E)
- Ccna2 (cyclin A2)
- Plk1 (polo-like kinase 1)
- Cdh11 (cadherin 11)
- Slain2 (SLAIN motif family, member 2)
- Scyl1 (SCY1 like pseudokinase 1)
- Akirin1 (akirin 1)
- Nampt (nicotinamide phosphoribosyltransferase)
- Tp63 (tumor protein p63)
- Fbxl3 (F-box and leucine-rich repeat protein 3)
- Ankrd12 (ankyrin repeat domain 12)
- Snrpb2 (small nuclear ribonucleoprotein polypeptide B2)
- Gpm6a (glycoprotein m6a)
- Ebf2 (EBF transcription factor 2)
- Phf2 (PHD finger protein 2)
- Rdx (radixin)
- Hspd1 (heat shock protein family D (Hsp60) member 1)
- Map4k3 (mitogen-activated protein kinase kinase kinase kinase 3)
- Nedd4l (NEDD4 like E3 ubiquitin protein ligase)
- Stat5a (signal transducer and activator of transcription 5A)
- Sf3b3 (splicing factor 3b, subunit 3)
- Nudt21 (nudix hydrolase 21)
- Memo1 (mediator of cell motility 1)
- Ppp6r3 (protein phosphatase 6, regulatory subunit 3)
- Hnrnpu (heterogeneous nuclear ribonucleoprotein U)
- Phtf2 (putative homeodomain transcription factor 2)
- Six1 (SIX homeobox 1)

Transcript models since retired from RefSeq, score 80 or more (1):
- NM_001107868
